GO term: potassium channel inhibitor activity
Species: Caenorhabditis elegans
Database: Gene Ontology annotations
Description: Binds to and stops, prevents, or reduces the activity of a potassium channel.
Identifier: GO:0019870
Parent terms: is a ion channel inhibitor activity; is a potassium channel regulator activity
Aspect: molecular function
Evidence codes: IBA biological aspect of ancestor

Genes annotated directly (1):
- wnk-1 (Serine/threonine-protein kinase WNK): enables, IBA
